Organism: Homo sapiens
Source: DISEASES (Jensen lab), knowledge channel; confidence from 1 to 5

Genes annotated directly (1):
- FLNA (filamin A): confidence 5, MedlinePlus

Term: X-linked cardiac valvular dysplasia
A heart valve disease characterized by multivalvular dysplasia and regurgitation with more severe phenotypes in hemizygous males compared to heterozygous females that has material basis in mutation in the FLNA gene on chromosome Xq28.
Identifier: DOID:0111765
Synonyms: congenital valvular heart disease; CVD1; CVDPX; Dystrophie valvulaire associee a FLNA; EDS 5; EDS5
Parent terms: is a X-linked monogenic disease; is a Ehlers-Danlos syndrome; is a congenital heart disease; is a Myxoma; is a mitral valve prolapse
